Organism: Homo sapiens
Source: DisGeNET, all sources
Class: Finding

Score 0.1 to 0.3 (7):
- CTLA4 (cytotoxic T-lymphocyte associated protein 4)
- HLA-DPA1 (major histocompatibility complex, class II, DP alpha 1)
- HLA-DPB1 (major histocompatibility complex, class II, DP beta 1)
- PRTN3 (proteinase 3)
- WAS (WASP actin nucleation promoting factor)
- WIPF1 (WAS/WASL interacting protein family member 1)
- PTPN22 (protein tyrosine phosphatase non-receptor type 22)

Disease: Recurrent intrapulmonary hemorrhage
UMLS: C3805919
